# Uterine Neoplasms

Organism: Homo sapiens
Source: Rat Genome Database disease ontology annotations
Further genes annotated only to more specific terms: 11383
Evidence codes: EXP inferred from experiment; IAGP association of genotype and phenotype; IDA direct assay; IEP expression pattern; ISO sequence orthology

Tumors or cancer of the UTERUS.

Genes annotated directly (23):
- BAP1 (BRCA1 associated deubiquitinase 1): EXP from CTD PMID:25231345
- CDKN1B (cyclin dependent kinase inhibitor 1B): EXP from CTD PMID:16391232
- CSF3 (colony stimulating factor 3): EXP from CTD PMID:9774950
- CTNNB1 (catenin beta 1): ISO PMID:17072826
- FLT1 (fms related receptor tyrosine kinase 1): IEP PMID:15823121
- HMGA1 (high mobility group AT-hook 1): EXP from CTD PMID:18645019
- HOXB9 (homeobox B9): EXP from CTD PMID:27182052
- INHBA (inhibin subunit beta A): EXP from CTD PMID:22228119
- KRAS (KRas proto-oncogene, GTPase): EXP from CTD PMID:17325976
- NKX2-1 (NK2 homeobox 1): IDA PMID:17504987
- NOTCH1 (notch receptor 1): IAGP from ClinVar PMID:25741868
- PALB2 (partner and localizer of BRCA2): IAGP from ClinVar PMID:17200668
- PDGFRA (platelet derived growth factor receptor alpha): IEP PMID:17049587
- PMS2 (PMS1 homolog 2, mismatch repair system component): IAGP from ClinVar PMID:17576681
- POLE (DNA polymerase epsilon, catalytic subunit): IAGP from ClinVar PMID:28492532
- PROM1 (prominin 1): EXP from CTD PMID:21919130
- PSMB9 (proteasome 20S subunit beta 9): ISO PMID:11782352
- PTEN (phosphatase and tensin homolog): IAGP from ClinVar
- RET (ret proto-oncogene): IAGP from ClinVar PMID:25741868
- RHBDF2 (rhomboid 5 homolog 2): IAGP from ClinVar PMID:28492532
- RP1 (RP1 axonemal microtubule associated): IAGP from ClinVar PMID:11527933
- SMAD3 (SMAD family member 3): EXP from CTD PMID:22228119
- TERT (telomerase reverse transcriptase): IEP PMID:17273731

Identifier: DOID:9004268
Synonyms: neoplasm of uterus; tumour of uterus; uterine neoplasm; uterine tumor; uterus neoplasm; uterus neoplasms
Parent terms: is a uterine disease; is a Female Genital Neoplasms
Child terms with annotated genes: uterine benign neoplasm (35); uterine cancer (11349); Uterine Cervical Neoplasms (6518); Hereditary Leiomyomatosis and Renal Cell Cancer (2); Endometrial Neoplasms (8474)
